# MP_ABNORMAL_FOOD_INTAKE

Organism: Mus musculus
Source: MSigDB 2026.2.Mm, Mammalian Phenotype Ontology

any anomaly in the total number of calories/food amount taken in over time when compared to the normal state

Members (461):
a, Abhd6, Acacb, Acan, Acbd5, Ace, Acer1, Acot11, Acot13, Acsm3, Acss1, Actb, Adcy3, Adipoq, Adipor2, Adrb3, Afap1, Agpat2, Agrp, Akr1b7, Aldh3a2, Alk, Alkal2, Alkbh7, Alms1,
Alx1, Ankrd26, Apmap, Apoa4, Apoc3, Apoe, Arfgef1, Arid5b, Arnt2, Arv1, Ascl1, Asl, Aspa, Atf5, Atg5, Atm, Atn1, Atp10a, Atp1b2, Atp2b1, Atp6v0a1, Bach2, Bbip1, Bbs1, Bbs10,
Bbs2, Bbs4, Bbs7, Bcat2, Bcl11b, Bclaf1, Bdnf, Becn2, Brinp1, Brs3, Bscl2, Bsx, C1ql4, C1qtnf5, C1qtnf9, C3, C5ar2, Cacna1c, Calca, Camkk2, Cartpt, Casr, Cav1, Cbl, Ccdc122,
Ccdc198, Ccdc7a, Ccdc80, Cckar, Cckbr, Cd300lg, Cd36, Cdkal1, Cdkn1c, Cdo1, Ceacam2, Cebpa, Cep19, Cep55, Cers3, Cfl2, Cftr, Chrm3, Cibar1, Cideb, Cidec, Cisd2, Cldn12, Cldn17, Clic5,
Clock, Clps, Cltrn, Cnr1, Col19a1, Cox7a2, Cpe, Cpeb4, Cpt1c, Crh, Crhbp, Crhr1, Crhr2, Crlf1, Crtc1, Csf2, Ctf1, Ctsd, Cxcl14, Cyb5r4, Cyp11a1, Cyp1a2, Cystm1, Dach1, Dbh,
Derl2, Dhcr7, Dhrs3, Dhx9, Dlg1, Dll1, Dlx5, Dmbx1, Dmrta2, Dmtf1, Dnajc3, Dnm2, Dnmt3a, Dpp9, Dppa1, Drd2, Drd3, Dync1h1, Dynlt2b, E2f4, Ehmt1, Elp1, En1, Enho, Enpp1,
Epm2a, Eps15l1, Errfi1, Esrrg, Evc, Fads2, Fbn1, Fbxl12, Fezf2, Ffar1, Fgf21, Fgfr2, Fgfr3, Flnc, Fmo5, Folh1, Foxd1, Foxf2, Foxo6, Frrs1, Fscn1, Fto, Fxyd4, G0s2, Gad1,
Galp, Gatm, Gba1, Gcgr, Gdf15, Gfra2, Gfral, Ghr, Ghrl, Ghsr, Gigyf2, Glp1r, Gm26330, Gnas, Gne, Gpr101, Gpr26, Gpr39, Gpr45, Gpr50, Gpr61, Gpr82, Grb2, Grid2, Grin1,
Grin2b, Grn, Grpr, Gsc, Gsx2, Gt(ROSA)26Sor, Gucy2c, Hap1, Hax1, Hcn2, Hdac4, Hif1an, Hilpda, Hmgn1, Hnf1a, Hnf4g, Hoxa2, Hoxc4, Hrh1, Hrh3, Hsd11b1, Htr2c, Htr4, Htr6, Hyal2,
Il18, Il6, Ilk, Impact, Ins2, Irs2, Irx1, Itga11, Itgb4, Itprid2, Jph1, Kcnj11, Kcnj6, Kctd1, Kctd15, Khk, Klf7, Krt5, Krt6a, Krt6b, Lamc2, Lclat1, Lcorl, Ldb3, Leap2,
Lep, Lepr, Leprot, Lgi1, Lgr5, Lipa, Lipe, Lmtk3, Lrrc32, Lypd3, Lztfl1, Maf1, Magel2, Mapk8, Mapk8ip1, Mark4, Mboat4, Mc3r, Mc4r, Mchr1, Me1, Memo1, Mlxipl, Mmut, Mnt,
Mpzl3, Mrap, Mrap2, Mstn, Msx1, Myh1, Mymx, Myo7a, Ncor1, Ndufa1, Neat1, Negr1, Neurl1a, Neurod2, Nfkb2, Nhlh2, Nmu, Nmur2, Nos2, Nox3, Npbwr1, Npc1, Npffr2, Npy1r, Npy2r,
Npy4r, Npy5r, Npy6r, Nr1h4, Ntf3, Ntn1, Ntsr1, Nucks1, Olig2, Opn3, Or4m1, Osmr, Otp, Oxt, P2rx7, Pank1, Pcca, Pck1, Pcsk1, Pdcd6ip, Pde10a, Peg3, Per1, Per2, Pex13,
Pex2, Pgap1, Phgdh, Phospho1, Pik3c2a, Pik3ca, Pip5k1c, Pitx3, Pkdcc, Plekhn1, Plin1, Plin2, Pmch, Pnpla1, Pnpla7, Pomc, Pou4f1, Pparg, Ppargc1a, Ppp1r3g, Prcp, Prkab1, Prkag2, Prkar2b, Prkd2,
Prlh, Prlhr, Prrx1, Prtg, Prx, Psap, Psip1, Ptger1, Ptpn1, Pttg1, Pyy, Qprt, Qrfp, Rai1, Rapgef3, Rcan2, Rfx6, Rln1, Rmi1, Robo1, Runx1t1, Rxfp4, Safb, Sap130, Scd1,
Scg5, Scn2a, Scp2, Scube3, Scyl2, Sdc3, Sema3a, Sepsecs, Sgk3, Sh2d3c, Sh3kbp1, Sh3pxd2a, Sik2, Sim1, Sirt1, Sirt7, Skor2, Slc17a7, Slc18a2, Slc23a1, Slc25a25, Slc27a4, Slc27a5, Slc30a7, Slc4a2,
Slc52a3, Slc5a1, Slc5a2, Slc6a9, Sln, Slurp1, Snap25, Snrpn, Snx29, Socs7, Spag17, Spop, Sqstm1, Srsf5, St14, Strbp, Syne1, Tafa1, Tardbp, Tbr1, Tcf15, Tcf7l2, Tgfb1, Tgfb3, Tgm1,
Thra, Tlr2, Tlr5, Tlx3, Tmem18, Tmem68, Tnf, Tnks, Tnn, Tor1a, Trib2, Trim37, Trp63, Tshz1, Tub, Tuba3a, Ubb, Ube3a, Ucn2, Ucp2, Ulk4, Umod, Unc13a, Unc5c, Unc79,
Usf2, Ush1c, Vegfd, Vipr2, Wasf1, Wfs1, Wsb2, Zeb1, Zfp423, Zfp750, Zmpste24

Exact source: MP:0005449
